GWASdb SNP-Phenotype Associations
Organism: Homo sapiens
Source: Harmonizome
SNP-phenotype association p-values curated from published GWAS

RYR2, PLCL1 (abnormality of muscle morphology; A structural abnormality of a skeletal muscle. (Human Phenotype Ontology, HP_0011805))
SELENBP1, EPHA6, ANK2 (abnormal serum iron)
GPC5 (nephrotic syndrome; Xref MGI. (Human Disease Ontology, DOID_1184))
NEDD4 (keloids; Presence of one or more keloids. A keloid is a sharply elevated, irregularly shaped, progressively enlarging scar resulting from formation of excessive amounts of collagen in the dermis during connective tissue repair. (Human Phenotype Ontology, HP_0010562))
CERS2, SS18, LDB2 (rhegmatogenous retinal detachment; A type of retinal detachment associated with a retinal tear, that is, with a break in the retina that allows fluid to pass from the vitreous space into the subretinal space between the sensory retina and the retinal pigment epithelium. (Human Phenotype Ontology, HP_0012230))
BTNL2, PARD3B (abnormality of the knees; An abnormality of the knee joint or surrounding structures. (Human Phenotype Ontology, HP_0002815))
CT83, SLC26A9 (ileus)
PPCDC, CA1, FNTB (increased serum zinc; An increased consentration of zinc in the blood. (Human Phenotype Ontology, HP_0011424))
GTF2H1, HPS5, LDHA, SAA1, LDHC, LEPR (generalized amyloid deposition; A diffuse form of amyloidosis. (Human Phenotype Ontology, HP_0003216))
SAMD12, ADAMTS9-AS2, MSRA, ADRA1A (abnormality of glycolipid metabolism; An abnormality of glycolipid metabolism. (Human Phenotype Ontology, HP_0010969))
TERT (pulmonary fibrosis)
BTNL2, PARD3B (knee osteoarthritis)
STRN (abnormality of serum cytokine level; Abnormality of the cytokine levels in the blood, i.e., an abnormality of any of the non-antibody proteins made by inflammatory leukocytes and some non-leukocytic cells that affect the behavior of other cells. (Human Phenotype Ontology, HP_0011112))
PCSK5, C18ORF21, RPRD1A, FRMD6 (ventricular arrhythmia)
ADK, CACNA1S, HMGA2, RAD51B (delayed eruption of permanent teeth; Delayed tooth eruption affecting the secondary dentition. (Human Phenotype Ontology, HP_0000696))
C18ORF21, RPRD1A, FRMD6 (torsade de pointes; A type of ventricular tachycardia characterized by polymorphioc QRS complexes that change in amplitue and cycle length, and thus have the appearance of oscillating around the baseline in the EKG. (Human Phenotype Ontology, HP_0001664))
DLG2, TCN2, NHS, PCSK9, DDX1 (nephroblastoma (wilms tumor))
SERINC5 (borderline personality disorder; A personality disorder that involves a prolonged disturbance of personality function characterized by depth and variability of moods. (Human Disease Ontology, DOID_10930))
MC1R, IRF4, FANCA, EIF6, TYR, BNC2 (freckling; The presence of an increased number of freckles, small circular spots on the skin that are darker than the surrounding skin because of deposits of melanin. (Human Phenotype Ontology, HP_0001480))
RNF213 (moyamoya phenomenon; A noninflammatory, progressive occlusion of the intracranial carotid arteries owing to the formation of netlike collateral arteries arising from the circle of Willis. (Human Phenotype Ontology, HP_0011834))
KIF16B, SLC12A2, FGF12, CDKAL1 (intestinal carcinoid)
DLG2, TCN2, NHS, PCSK9, DDX1 (embryonal neoplasm; A germ cell cancer that is associated with an embryo. (Human Disease Ontology, DOID_688))
DNAJC10 (myoclonus; Very brief, involuntary random muscular contractions occurring at rest, in response to sensory stimuli, or accompanying voluntary movements. (Human Phenotype Ontology, HP_0001336))
SHROOM3, STAT6, ERICH5, SNTB1, DSG1 (esophagitis)
MEIS1, MAP2K5, BTBD9, PTPRD, RBFOX1 (abnormality of the calf; An abnormality of the calf, i.e. of the posterior part of the lower leg. (Human Phenotype Ontology, HP_0002981))
LPA (aortic valve calcification; Deposition of calcium salts in the aortic valve. (Human Phenotype Ontology, HP_0004380))
LPA (cardiac valve calcification; Abnormal calcification of a cardiac valve. (Human Phenotype Ontology, HP_0005146))
CT83, SLC26A9 (intestinal obstruction)
CCHCR1, HLA-A, POLR3G (skin rash)
GATAD2B, SLC39A1, EPB41L2, LOC343052, DENND4B, LOC400794 (focal seizures; Seizures of which initial semiology indicates, or is consistent with, initial activation of only part of one cerebral hemisphere. (Human Phenotype Ontology, HP_0007359))
